Organism: Homo sapiens
Source: Enrichr library Rare Diseases AutoRIF Gene Lists
Set type: genes associated with a disease
Resource: https://amp.pharm.mssm.edu/geneshot/

Genes (30):
- CCL5 (C-C motif chemokine ligand 5)
- CCR5 (C-C motif chemokine receptor 5)
- CD14 (CD14 molecule)
- CD27 (CD27 molecule)
- CD4 (CD4 molecule)
- EDA (ectodysplasin A)
- GAN (gigaxonin)
- HP (haptoglobin)
- IFIH1 (interferon induced with helicase C domain 1)
- IKBKB (inhibitor of nuclear factor kappa B kinase subunit beta)
- IKBKG (inhibitor of nuclear factor kappa B kinase regulatory subunit gamma)
- IL10 (interleukin 10)
- IRAK1 (interleukin 1 receptor associated kinase 1)
- IRAK2 (interleukin 1 receptor associated kinase 2)
- IRAK3 (interleukin 1 receptor associated kinase 3)
- IRAK4 (interleukin 1 receptor associated kinase 4)
- MAL (mal, T cell differentiation protein (MAL blood group))
- MTOR (mechanistic target of rapamycin kinase)
- MYD88 (MYD88 innate immune signal transduction adaptor)
- NODAL (nodal growth differentiation factor)
- STAT1 (signal transducer and activator of transcription 1)
- TLR1 (toll like receptor 1)
- TLR2 (toll like receptor 2)
- TLR4 (toll like receptor 4)
- TLR7 (toll like receptor 7)
- TLR9 (toll like receptor 9)
- TNF (tumor necrosis factor)
- TNFAIP3 (TNF alpha induced protein 3)
- TRADD (TNFRSF1A associated via death domain)
- TRAF6 (TNF receptor associated factor 6)

Gene list: IRAK4 deficiency
